purine ribonucleosides degradation to ribose-1-phosphate
Homo sapiens, Biocyc, Enrichment Map gene sets

Identifier: PWY0-1296

Genes (3):
ADA, PGM2, PNP
